Relations of Homo sapiens FAAH2 in curated interaction databases, through Pathway Commons

FAAH2 interacts with APP (BioGRID) [PMID 21832049]; USP2-AS1 (BioGRID) [PMID 36359803].